Organism: Homo sapiens
Source: Harmonizome dataset GeneRIF Biological Term Annotations
Set type: biological term
Association: gene-biological term associations from literature-supported statements describing functions of genes
Measurement: association by literature curation

Genes (10):
- BCL2 (BCL2 apoptosis regulator)
- PMS1 (PMS1 homolog 1, mismatch repair system component)
- CCND3 (cyclin D3)
- MDM2 (MDM2 proto-oncogene)
- CCND1 (cyclin D1)
- MYC (MYC proto-oncogene, bHLH transcription factor)
- MYCN (MYCN proto-oncogene, bHLH transcription factor)
- CCND2 (cyclin D2)
- MLH1 (mutL homolog 1)
- ATM (ATM serine/threonine kinase)

Set: blastoid
